Organism: Mus musculus
Source: Gene Ontology annotations
Aspect: biological process
Evidence codes: IMP mutant phenotype; ISO sequence orthology; ISS sequence or structural similarity

Genes annotated directly (7):
- Antkmt (adenine nucleotide translocase lysine methyltransferase): involved in, ISS; ISO
- Vcpkmt (valosin containing protein lysine (K) methyltransferase): involved in, IMP PMID:26544960; ISO
- Aspscr1 (ASPSCR1 tether for SLC2A4, UBX domain containing): involved in, ISO
- Setd2 (SET domain containing 2): acts upstream of or within, IMP PMID:18157086; IMP PMID:20133625 | involved in, ISS; ISO
- Atpsckmt (ATP synthase C subunit lysine N-methyltransferase): involved in, IMP PMID:30530489; ISO
- Vcp (valosin containing protein): involved in, ISO
- Eef2kmt (eukaryotic elongation factor 2 lysine methyltransferase): involved in, ISS

GO term: peptidyl-lysine trimethylation
The methylation of peptidyl-lysine to form peptidyl-N6,N6,N6-trimethyl-L-lysine.
Identifier: GO:0018023
Parent terms: is a peptidyl-lysine methylation
